Organism: Candida tropicalis MYA-3404
Source: Gene Ontology annotations
Aspect: cellular component
Evidence codes: IEA electronic annotation

Genes annotated directly (3):
- BCY1: part of, IEA
- TPK1: part of, IEA
- TPK2: part of, IEA

GO term: cAMP-dependent protein kinase complex
An enzyme complex, composed of regulatory and catalytic subunits, that catalyzes protein phosphorylation. Inactive forms of the enzyme have two regulatory chains and two catalytic chains; activation by cAMP produces two active catalytic monomers and a regulatory dimer.
Identifier: GO:0005952
Synonyms: 3',5' cAMP-dependent protein kinase complex; 3',5'-cAMP-dependent protein kinase complex; adenosine 3',5'-cyclophosphate-dependent protein kinase complex; cyclic AMP-dependent protein kinase complex
Parent terms: is a intracellular protein-containing complex; is a serine/threonine protein kinase complex
